Organism: Homo sapiens
Source: DSigDB
Evidence: PubChem bioassay activity

Targets (6):
- AR (androgen receptor): Potency 61.1306 uM
- ESR1 (estrogen receptor 1): Potency 3.0896 uM; Ratio Potency (uM) 19.4938 uM
- HSPB1 (heat shock protein family B (small) member 1): Ratio Potency (uM) 18.4033 uM
- NFE2L2 (NFE2 like bZIP transcription factor 2): Ratio Potency (uM) 2.94844 uM; Potency 5.4483 uM
- NR1H4 (nuclear receptor subfamily 1 group H member 4)
- PPARD (peroxisome proliferator activated receptor delta)

Compound: ANTIMONY TRICHLORIDE
